Organism: Rattus norvegicus
Source: Alliance of Genome Resources disease annotations
Evidence codes: IEA electronic annotation

Associated genes (2):
- Gpatch1 (G patch domain containing 1): implicated via orthology, IEA based on WHI2 (Sce)
- Kctd7 (potassium channel tetramerization domain containing 7): implicated via orthology, IEA based on KCTD7 (Hsa)

Disease: progressive myoclonus epilepsy 3
A progressive myoclonus epilepsy characterized by onset of intractable myoclonic seizures before age 2 years and developmental regression that has material basis in homozygous or compound heterozygous mutation in the KCTD7 gene on chromosome 7q11.21.
Identifier: DOID:0111446
Synonyms: CLN14; CLN14 disease; Epilepsy, Progressive Myoclonic, 3, with or without Intracellular Inclusions; EPM3; KCTD7-RELATED CONDITION; neuronal ceroid lipofuscinosis 14
Parent terms: is a autosomal recessive disease; is a progressive myoclonus epilepsy
